GO term: double-strand break repair via single-strand annealing
Species: Candidozyma auris
Database: Gene Ontology annotations
Description: Repair of a DSB made between two repeated sequences oriented in the same direction occurs primarily by the single strand annealing pathway. The ends of the break are processed by a 5' to 3' exonuclease, exposing complementary single-strand regions of the direct repeats that can anneal, resulting in a deletion of the unique DNA between the direct repeats.
Identifier: GO:0045002
Parent terms: is a double-strand break repair
Child terms with annotated genes: double-strand break repair via single-strand annealing, removal of nonhomologous ends (1)
Aspect: biological process
Evidence codes: IEA electronic annotation

Genes annotated directly (2):
- B9J08_003740: acts upstream of or within, IEA
- B9J08_004568: acts upstream of or within, IEA

Further genes annotated to more specific terms (1):
B9J08_002415
